Organism: Homo sapiens
Source: Rat Genome Database disease ontology annotations
Evidence codes: EXP inferred from experiment; IAGP association of genotype and phenotype; ISS sequence or structural similarity

Genes annotated directly (2):
- DGAT1 (diacylglycerol O-acyltransferase 1): IAGP from ClinVar PMID:25741868
- EPCAM (epithelial cell adhesion molecule): EXP from CTD; IAGP from ClinVar; IAGP from OMIM; 9 more

Disease: congenital diarrhea 5 with tufting enteropathy
A congenital diarrhea characterized by intractable diarrhea of infancy with villous atrophy, absence of inflammation, and intestinal epithelial cell dysplasia manifesting as focal epithelial tufts in the duodenum and jejunum that has material basis in homozygous or compound heterozygous mutation in the EPCAM gene on chromosome 2p21.
Identifier: DOID:0060776
Synonyms: congenital diarrhoea 5 with tufting enteropathy; congenital familial intractable diarrhea with epithelial or epithelium abnormalities; congenital familial intractable diarrhoea with epithelial or epithelium abnormalities; congenital tufting enteropathy; CTE; DIAR5
Parent terms: is a autosomal recessive disease; is a congenital diarrhea; is a Malabsorption Syndromes; is a Infantile Diarrhea
